Organism: Caenorhabditis elegans
Source: ChIP-Atlas target genes
Method: ChIP-seq peaks within 1 kb of the transcription start site, averaged over public experiments; at most 1,000 genes are listed

Genes ranked by mean peak score (47):
C43G2.3, Y57G11C.8, C04F12.7, srbc-3, panl-2, acr-12, Y71F9AR.2, Y80D4G.2, dkf-2, clec-9, srz-32, C26H9A.3, frm-5.2, C55C3.8, F39E9.14, Y62E10A.3, srv-21, clc-23, usp-14, efa-6, C03B1.10, pin-2, R155.3, F07C6.6, C06A6.2,
zip-6, F54D5.24, srsx-38, T10B5.7, F59H6.15, srw-82, bris-1, act-4, ttc-39B, C32D5.14, K08D8.6, K08D8.1, Y51B9A.5, pac-1, Y57G11C.1130, T13G4.4, sir-2.1, cyd-1, mxl-3, mxl-1, mdl-1, hlh-8

Factor: fkh-2 (Forkhead box protein fkh-2)
